Gene set: PMC5531683-ppat.1006508.s006.xlsx-KSHV Vs Mock down-Unnamed 18
Species: Homo sapiens
Database: Enrichr library Rummagene signatures
Study: PMC5531683
Set type: gene sets mined from supplementary tables of open-access papers
Resource: https://rummagene.com/

Labelled down (186):
ABL2 ACKR3 ACOT6 ACTA2 AGA AHI1 AK9 AKAP6 APLP2 ARL8B ARNT2 ATE1 ATOSA BAIAP2 BCAN BOLA3 BRINP3 CAPZB CASP1 CCND2 CCT4 CD101 CD27 CDH10 CDKN2A
CDKN2B CHST2 CP CREM CYLD CYP11A1 DCST1 DIAPH2 DIPK2B DISC1 DNMBP DR1 DSEL DSG2 DSP EFHD2 EGFL7 FAS FBH1 FBP2 FCGR2A FCGR2B FCGR2C FMR1 FRMD4A
GALNT18 GAS6 GNB5 GPRC5D GRM3 GRM7 GSPT1 HDAC2 HEBP1 HPS3 IDO1 IFNE IFNGR2 IL18RAP IL6 INHBA ITGA6 JAM2 KCNC4 KCNMB2 KHDRBS2 KHDRBS3 KMT2E L3MBTL2 LASP1
LCMT1 LIMD2 LIN37 LOXL2 LPCAT2 LY6E MCMDC2 MMADHC MMP2 MTPN MVD MYADM MYO5C NAALADL2 NCAM1 NDST1 NECTIN3 NIPA1 NR2F2 OGFR OR2A1 OR2A42 OR52B2 OR56B4 ORMDL3
PAQR9 PARD3 PCDH10 PDK1 PDLIM3 PGAP4 PGAP6 PGM5 PLCE1 POPDC3 PPM1F PRICKLE1 PRIM2 PSMB7 RAB11B RABL2A RABL2B RARA RBMS3 RFX5 RIC1 RPH3AL RPL34 S100A6 SDK2
SEC24B SEMA3B SLC15A3 SLC2A1 SLC39A13 SLC44A1 SLC8A1 SOX2 SOX7 SRD5A3 SRP54 ST3GAL6 STEAP1 STEAP1B STX17 STXBP5 SV2C THBS1 TK2 TMEM108 TMEM132A TMEM252 TMEM50B TNFSF18 TSNAX
TTN TXNRD1 USP17L1 USP17L10 USP17L11 USP17L12 USP17L13 USP17L15 USP17L17 USP17L18 USP17L19 USP17L2 USP17L20 USP17L21 USP17L22 USP17L24 USP17L25 USP17L26 USP17L27 USP17L28 USP17L29 USP17L3 USP17L30 USP17L4 USP17L5
USP17L6P USP17L7 USP17L8 VWA1 WDR27 WIPF1 XAF1 ZBTB1 ZBTB20 ZEB1 ZEB2
